Transcription factor: ZNF395 (zinc finger protein 395)
Species: Homo sapiens
Database: ChEA3 tissue library, circulatory
Content: genes co-expressed with the factor in samples of this tissue

Co-expressed genes (300):
PCNX2, RP11-687F6.4, PXYLP1, NAALADL2, MEFV, SPATA17, AC002429.5, TTC39C, ANKRD36BP1, ZNF333, PHACTR3, PCDHB1, ZNF284, MTR, PATJ, GAN, AC006509.7, AMER3, PAN3, LPIN3, ZNF99, RP11-629F19.1, AC000367.1, RP11-113I24.1, GRIN2A,
BICDL2, MARCHF6, ADH6, EEF1A1P31, CNEP1R1, APOOL, GJD2, ARHGEF26, WDR36, HNF4A, SLITRK2, ABC13-47656900H15.1, UBTFL11, UBTFL9, MTHFD2P1, ARID3A, OR9Q1, CTD-2369P2.10, AC016694.2, AC069157.1, AC105443.2, AC138517.5, AE000659.41, HNRNPDLP3, IGHV3-79,
IGHVII-43-1D, KRTAP19-9P, RABEPKP1, ROBO2P1, RP1-203C2.2, RP11-294C11.9, RP11-355I22.8, RP11-402P6.2, RP11-554D14.3, RP11-989E6.1, RPS26P24, VDAC1P9, RAD52, HMGN2P17, MYO3B, RIC8B, SLC35F1, Z97634.3, CEPT1, SLC25A48, ZNF462, AC013474.4, SLC24A2, PER2, RP5-928E24.4,
PPIL6, PLAG1, RP11-354K4.1, SENP7, HOMER2, SLC60A2P1, KCNG4, FAM166AP10, IGHVII-30-1, KIR2DS1, SIX3, ANKS1B, TTC22, RP1-296G17.3, RPS13P2, RP11-492D6.3, RPS3AP46, BCDIN3D, AC073135.4, THRB, KB-1980E6.2, SLC25A45, LDLRAD1, OR7E162P, KLHL35,
ZNF268, PDZD7, LYPD4, RP11-154D6.2, FFAR2, CIROZ, OR51E2, GRM3, AC010655.1, AC079987.2, AC098592.6, COL11A2P1, DUTP3, GUSBP12, MTCO1P56, RP11-118H4.3, RP11-1217F2.18, RP11-312B18.1, RP11-369J21.11, RP13-492C18.1, RP5-1168A5.1, TSPY4, RP13-93L13.2, GCM1, ARHGAP44,
RP1-190J20.2, CCDC170, AC073055.2, PCDHA5, HTATSF1P1, GGT6, GPR157, PPM1N, ARX, GSTO2, AC009310.1, CRB1, SULT1A1, RP11-401N16.2, TRMT112P2, ZNF688, ST8SIA1, DCD, ZDHHC8BP, IFNL3P1, DCLRE1C, COX6B1P7, IGKV1D-22, MGAT2P2, KAT7,
SLC3A1, SYT12, CHST5, IGHVII-31-1, OR5H8, RP1-81D8.6, LLNLF-187D8.1, COG8, LRTM1, UNGP1, CNDP1, CACNA1E, LRRC4C, AC013470.8, RP11-15G8.1, RNF138P2, RP11-710N8.3, VN1R66P, PRRT2, ASIC2, STK31, TCF24, ZBTB8B, TTLL2, AC091493.1,
SCYL3, ZNF2, TBR1, CELF5, NMD3, OR6K4P, AC004386.4, UBXN6, CCDC158, UPK3BL1, AC136896.2, KLHDC7A, ASB8, G6PC2, FABP12P1, KB-1183D5.16, ZNF773, NPAS3, ARF6, RP11-143N13.4, UBE2V1P10, POTEI, FAM76A, RIPPLY3, KIF5A,
FZD5, IQCN, C1orf167, NEK8, KIF3B, PDGFA, ELAVL3, CPEB1, TBX6, C6orf132, CNOT7, PNPLA1, FAM171B, PLD5, ONECUT3, SLC17A8, CRIPT, MIX23, TPM4P1, BTN3A2, ADAM29, SCRG1, ABC7-42418200C9.1, OPRK1, MYO15A,
KRTAP12-4, FAM124A, AC016907.2, ARHGAP42P3, CKBP1, OR4R3P, PHB1P14, PPATP2, RP11-229C3.4, RP11-453N3.1, RP11-768G3.1, XXBAC-BPGBPG34I8.2, RP11-24B13.2, SENP5, IBA57, GS1-388B5.2, RP5-1193P9.4, UBTFL2, METTL2A, TMEM68, CEACAM8, TRIM72, ADD2, RP11-480I12.9, CCNB3P1,
RP11-617J18.1, RP11-215H18.5, AC063979.1, PLEKHS1, VDAC1P8, CTD-2547E10.5, RP11-484L7.1, LILRA5, AC004386.3, ACTR3BP3, AF254982.2, GLUD1P9, HMGB1P25, HSFY4P, HSFY6P, KRT16P5, MEP1AP4, MTHFD2P2, OR8B6P, RP11-113D6.3, RP11-1217F2.19, RP11-200A13.3, RP11-218D6.3, RP11-248E9.1, RP11-2L13.1,
RP11-643N23.1, RP11-726G23.2, RP3-437C15.2, RP5-1198O20.5, GBP1P1, CICP27, DPP6, DLX6, EIF5AP2, ITPRIPL1, DCAKD, NOG, LDAF1, LIN52, MSR1, CNR2, CYP2C44, DCAF4L1, SLC1A2, SLC7A9, FUT2BP, SOCS2, PGBD5, LYSMD1, RP11-809F4.4
